regulation of calcium-mediated signaling
Rattus norvegicus, Gene Ontology annotations

Any process that modulates the frequency, rate or extent of calcium-mediated signaling, the process in which a cell uses calcium ions to convert an extracellular signal into a response.

Identifier: GO:0050848
Synonyms: regulation of calcium-mediated signalling
Parent terms: is a regulation of intracellular signal transduction
Regulates: regulates calcium-mediated signaling
Child terms with annotated genes: negative regulation of calcium-mediated signaling (27); positive regulation of calcium-mediated signaling (64); regulation of calcineurin-mediated signaling (43); regulation of CAMKK-AMPK signaling cascade (7)
Aspect: biological process
Evidence codes: IBA biological aspect of ancestor; IDA direct assay; IEA electronic annotation; IMP mutant phenotype; ISO sequence orthology; ISS sequence or structural similarity

Genes annotated directly (7):
- Bst1 (bone marrow stromal cell antigen 1): involved in, IEA; ISO
- Cmklr1 (chemerin chemokine-like receptor 1): involved in, ISS; IBA; ISO
- Drd4 (dopamine receptor D4): involved in, IMP PMID:15229297; IMP PMID:16365279
- Myh7b (myosin heavy chain 7B): involved in, IMP PMID:32207065
- Rgn (regucalcin): involved in, IDA PMID:16786169; IBA
- Rit2 (Ras-like without CAAX 2): involved in, IMP (part of positive regulation of neuron projection development) PMID:14662747
- Selenok (selenoprotein K): involved in, IBA; ISO

Genes annotated directly: involved in, ISO (4):
- Mapt (microtubule-associated protein tau)
- Tmbim4 (transmembrane BAX inhibitor motif containing 4)
- Gbp1 (guanylate binding protein 1)
- Jpt2 (Jupiter microtubule associated homolog 2)

Genes annotated directly: acts upstream of or within, ISO (6):
Tmem100 Pdk2 Calm1 Calm2 Itpr1 Calm3

Further genes annotated to more specific terms (95):
- Actn3 (actinin alpha 3)
- Ada (adenosine deaminase)
- Adora3 (adenosine A3 receptor)
- Akap5 (A-kinase anchoring protein 5)
- Akap6 (A-kinase anchoring protein 6)
- App (amyloid beta precursor protein)
- Atp2b4 (ATPase plasma membrane Ca2+ transporting 4)
- C16h10orf71 (similar to human chromosome 10 open reading frame 71)
- Ca8 (carbonic anhydrase 8)
- Calcr (calcitonin receptor)
- Camta1 (calmodulin binding transcription activator 1)
- Ccl3 (C-C motif chemokine ligand 3)
- Ccl4 (C-C motif chemokine ligand 4)
- Cd22 (CD22 molecule)
- Cd24 (CD24 molecule)
- Cd3e (CD3 epsilon subunit of T-cell receptor complex)
- Cd4 (Cd4 molecule)
- Cd8a (CD8 subunit alpha)
- Cdh13 (cadherin 13)
- Cherp (calcium homeostasis endoplasmic reticulum protein)
- Chp1 (calcineurin-like EF-hand protein 1)
- Chp2 (calcineurin-like EF hand protein 2)
- Cib1 (calcium and integrin binding 1)
- Clec7a (C-type lectin domain containing 7A)
- Cmya5 (cardiomyopathy associated 5)
- Dyrk2 (dual specificity tyrosine phosphorylation regulated kinase 2)
- Edn1 (endothelin 1)
- Edn2 (endothelin 2)
- Efhb (EF hand domain family, member B)
- Egln1 (egl-9 family hypoxia-inducible factor 1)
- Erbb3 (erb-b2 receptor tyrosine kinase 3)
- Exoc4 (exocyst complex component 4)
- Fcer1a (Fc epsilon receptor Ia)
- Fhl2 (four and a half LIM domains 2)
- Fkbp1b (FKBP prolyl isomerase 1B)
- Gpr62 (G protein-coupled receptor 62)
- Grm5 (glutamate metabotropic receptor 5)
- Gsk3b (glycogen synthase kinase 3 beta)
- Hap1 (huntingtin-associated protein 1)
- Hint1 (histidine triad nucleotide binding protein 1)
- Homer2 (homer scaffold protein 2)
- Homer3 (homer scaffold protein 3)
- Htr2c (5-hydroxytryptamine receptor 2C)
- Htt (huntingtin)
- Iapp (islet amyloid polypeptide)
- Igf1 (insulin-like growth factor 1)
- Inpp5a (inositol polyphosphate-5-phosphatase A)
- Itgal (integrin subunit alpha L)
- Kdr (kinase insert domain receptor)
- L1cam (L1 cell adhesion molecule)
- Lhcgr (luteinizing hormone/choriogonadotropin receptor)
- Lmcd1 (LIM and cysteine-rich domains 1)
- LOC120102456 (calcineurin B homologous protein 1-like)
- Lrrk2 (leucine-rich repeat kinase 2)
- Mapk7 (mitogen-activated protein kinase 7)
- Mir1 (microRNA 1)
- Mir19a (microRNA 19a)
- Mir1a-1 (microRNA 1a-1)
- Mtor (mechanistic target of rapamycin kinase)
- Myoz1 (myozenin 1)
- Myoz2 (myozenin 2)
- Ncam1 (neural cell adhesion molecule 1)
- Ncs1 (neuronal calcium sensor 1)
- Negr1 (neuronal growth regulator 1)
- Neurod2 (neuronal differentiation 2)
- Nfat5 (nuclear factor of activated T-cells 5)
- Nmur1 (neuromedin U receptor 1)
- Nrg1 (neuregulin 1)
- P2rx4 (purinergic receptor P2X 4)
- Pcp4 (Purkinje cell protein 4)
- Pdgfra (platelet derived growth factor receptor alpha)
- Pdgfrb (platelet derived growth factor receptor beta)
- Plcg2 (phospholipase C, gamma 2)
- Ppia (peptidylprolyl isomerase A)
- Ppial4d (peptidylprolyl isomerase A (cyclophilin A)-like 4D)
- Prnp (prion protein)
- Ptbp1 (polypyrimidine tract binding protein 1)
- Ptprc (protein tyrosine phosphatase, receptor type, C)
- Ptprj (protein tyrosine phosphatase, receptor type, J)
- Ramp3 (receptor activity modifying protein 3)
- Rcan1 (regulator of calcineurin 1)
- Sco1 (synthesis of cytochrome C oxidase 1)
- Siglecg (sialic acid binding Ig-like lectin G)
- Sla2 (Src-like-adaptor 2)
- Slc12a1 (solute carrier family 12 member 1)
- Slc24a4 (solute carrier family 24 member 4)
- Slc8a2 (solute carrier family 8 member A2)
- Slc9a1 (solute carrier family 9 member A1)
- Sppl3 (signal peptide peptidase like 3)
- Syk (spleen associated tyrosine kinase)
- Tbc1d10c (TBC1 domain family, member 10C)
- Tnf (tumor necrosis factor)
- Trat1 (T cell receptor associated transmembrane adaptor 1)
- Trem2 (triggering receptor expressed on myeloid cells 2)
- Zap70 (zeta chain of T cell receptor associated protein kinase 70)
